Organism: Homo sapiens
Source: Gene Ontology annotations
Aspect: biological process
Evidence codes: IDA direct assay; IEA electronic annotation; ISS sequence or structural similarity; TAS traceable author statement

Genes annotated directly (4):
- GPER1 (G protein-coupled estrogen receptor 1): involved in, IDA PMID:15705806
- LHCGR (luteinizing hormone/choriogonadotropin receptor): involved in, ISS; IEA
- P2RY1 (purinergic receptor P2Y1): involved in, IEA
- P2RY6 (pyrimidinergic receptor P2Y6): involved in, TAS (part of positive regulation of release of sequestered calcium ion into cytosol) PMID:17410128; IDA (part of cellular response to pyrimidine ribonucleotide; part of cellular response to purine-containing compound) PMID:8670200

GO term: positive regulation of inositol trisphosphate biosynthetic process
Any process that activates or increases the frequency, rate or extent of the chemical reactions and pathways resulting in the formation of inositol trisphosphate.
Identifier: GO:0032962
Synonyms: positive regulation of inositol trisphosphate anabolism; positive regulation of inositol trisphosphate biosynthesis; positive regulation of inositol trisphosphate formation; positive regulation of inositol trisphosphate synthesis; positive regulation of IP3 biosynthesis; positive regulation of IP3 biosynthetic process
Parent terms: is a regulation of inositol trisphosphate biosynthetic process; is a positive regulation of inositol phosphate biosynthetic process
Regulates: positively regulates inositol trisphosphate biosynthetic process
